Gene set: slc5a8
Species: Homo sapiens
Database: Harmonizome dataset GeneRIF Biological Term Annotations
Description: solute carrier family 5 (sodium/monocarboxylate cotransporter), member 8. SLC5A8 has been shown to transport iodide by a passive mechanism (Rodriguez et al., 2002 [PubMed 12107270]) and monocarboxylates and short-chain fatty acids by a sodium-coupled mechanism (Gopal et al., 2004 [PubMed 15322102]). In kidney, SLC5A8 functions as a high-affinity sodium-coupled lactate transporter involved in reabsorption of lactate and maintenance of blood lactate levels (Thangaraju et al., 2006 [PubMed 16873376]).[supplied by OMIM, Dec 2008] (NCBI Entrez Gene Database, 160728)
Set type: biological term
Association: gene-biological term associations from literature-supported statements describing functions of genes
Measurement: association by literature curation

Genes (14):
- BIRC5 (baculoviral IAP repeat containing 5)
- IRX1 (iroquois homeobox 1)
- SLC5A8 (solute carrier family 5 member 8)
- SEPTIN9 (septin 9)
- DNMT1 (DNA methyltransferase 1)
- BRAF (B-Raf proto-oncogene, serine/threonine kinase)
- SLC5A3 (solute carrier family 5 member 3)
- KMT2A (lysine methyltransferase 2A)
- HRAS (HRas proto-oncogene, GTPase)
- EBF3 (EBF transcription factor 3)
- TIMP3 (TIMP metallopeptidase inhibitor 3)
- SKOR2 (SKI family transcriptional corepressor 2)
- RARB (retinoic acid receptor beta)
- DAPK1 (death associated protein kinase 1)
